Relations of Homo sapiens CSRNP1 in MSigDB transcription factor motif sets, through Pathway Commons

CSRNP1 has its expression controlled by BACH1; BACH2; E2F1; EGR2; EGR3; EGR4; ESRRA; ETS1; ETS2; HNF4A; JUN; MAZ; MYOD1; NF1; POU2F1; TCF3; TFDP1.